L-tryptophan catabolic process
Homo sapiens, Harmonizome dataset GO Biological Process Annotations 2025

Link: http://amigo.geneontology.org/amigo/term/GO:0006569
Set type: biological process
Association: gene-biological process associations from curated gene annotations
Measurement: association by literature curation

Genes (8):
AFMID, IL4I1, IDO2, ACMSD, IDO1, TDO2, KYNU, KMO
